# Onecut2 (one cut domain, family member 2)

Organism: Mus musculus
Source: ChIP-Atlas target genes
Method: ChIP-seq peaks within 1 kb of the transcription start site, averaged over public experiments; at most 1,000 genes are listed

Genes ranked by mean peak score (1000):
Os9 Asf1b Zfp689 Elp1 Abitram Sec23ip Ikzf5 Acadsb Ipo11 Mrps22 Zfp451 Nefl Relch Pign Arsa Angpt1 Armc3 Dnaaf10 Pno1 Mmd Vill Fzr1 Zfp811 Bbs10 Ccdc171
Dpysl3 Fhod3 Tmem11 Otop3 Rem2 Shc2 Alyref2 Taok3 Tvp23a Dst Rab4b Tfb2m Cnst Mapkapk5 Atg4c Snip1 Nup155 Wars2 Wipi1 Stk33 Slc25a25 Naif1 Sgip1 Ypel1 Siglecl2
Ifna9 Psmc4 Eif4e Sh3pxd2a Ska2 Prr11 Hnrnpa1 Cbx5 Zcwpw1 Mepce H2ac21 H2ac20 Ttc38 Cul2 Cstf2t Sema6d Dars2 Top2b Zfhx2 Ip6k2 Smu1 Pla2g15 Pappa2 Atp6v0d1 Kcns1
Dctn6 Kmt2c Eef1akmt1 Pdgfrl Dars1 Arhgap26 Tram1l1 Ubb C9orf72 Prickle2 Septin5 Insm2 Gucy2g Pou2f1 Cux1 Tctn2 Map7d1 Zfp277 Dock4 Uckl1 Bmp1 Supt7l Slc4a1ap Cry1 Dusp10
1700056E22Rik Adra2b Lpar6 Actr6 Evi5l Zfp39 Lsg1 Cstf1 Aurka Vbp1 Pdp1 Ints5 Med20 Gm20517 Bysl Dido1 Med31 4930563E22Rik Spryd4 Ntrk1 Insrr Iqsec1 Gid8 Nmral1 Ccar2
Hbp1 Asic4 Lmna Gadd45b Fis1 Schip1 Swsap1 Actn1 Fam90a1b Apoo Rxrg Usp25 Dipk1a Ntn4 Rsrc2 Kntc1 Cacna1c Slc25a17 Six5 Ift43 Rplp1 Tmem41b Pdk2 Rab40c Ppat
Paics Psd3 Rps6ka5 Ppp1cb Ablim2 Cyp2j12 Clasp2 Samd4b Gmfg Cnpy2 Mtpap Sh3glb2 Tcea1 Nhlh1 Ipcef1 Slc35e4 Hunk Impa1 Poc1a Cdc20b Plekhb1 Rae1 Zfp329 Parp11 Ndst4
Tubb2a Ifitm5 Eif3d Slc26a2 Pccb Aco1 Tmem178 Pja1 Krit1 Ankib1 Wdr82 Rapgef6 Naca Akirin2 Ncdn AU040320 Rps23 Scube3 Zfp523 Mmp19 Rigi Kdm6a Kcnd2 Usp37 Cnot9
Urm1 Rnf5 Cnot3 Gnaz Fuca1 Nrxn1 Degs1 Spsb1 Churc1 Rusf1 Tmem222 Bid Ddx55 Spp2 Uxt Pskh1 Chm Fip1l1 Snx29 Sspn Stat5b Pim1 Deptor Dnajb1 Nsfl1c
Cdk14 Washc2 Eps15 Vash2 Pcyt1a Zfp27 Dnajc18 Slc16a14 Cables2 Slc25a40 Dbf4 Ccdc174 Sall4 Pde8a Mc4r Lmo1 Eif2b3 Shc4 Zfp639 Cbx8 Galntl6 BC030500 Krt222 Tm7sf2 Il17c
Dync2h1 Dcun1d5 Wdr46 Pfdn6 Pramel12 Cntn1 Bscl2 Stmn2 Plpp7 Dtnb Angptl6 Qser1 Arfgef3 Gpd2 Ccdc62 Mapk8ip1 Tbc1d7 Psat1 Thpo Chrd Tcf7l2 Psmb4 Vmac Ndufa11 Atxn7l2
Prkaca Bahcc1 Nudcd3 Ccdc90b Snrpc Ccdc107 Or10al3 Kdm8 Slc39a11 Cog1 Ppip5k2 Gin1 Spry1 Mtx1 Gdi2 Tektl1 Tacc2 Nudt2 Kif24 Fem1a H2bc6 H1f4 Tsc22d1 Oas1f Rab27b
Nsun4 Sin3a Cln6 Kcnc1 Pomt1 Mcidas Zfp354a Wdr13 Asphd1 Gpr161 Etf1 Slc2a9 Timm9 2700049A03Rik Tubb4b Stk35 Ctxn3 Sec24a Zfp574 Ubfd1 Ears2 Ranbp2 Srebf2 Rpl3 Gse1
Cfap20 Hip1 Asb16 Nicn1 Zc4h2 Zfp709 Paqr4 Spsb4 Uqcrc1 Lrch4 Stx8 Cfap52 Hspa5 Fnbp4 Zfp60 Foxp1 Lhfpl7 Sesn1 Cep57l1 Zfp809 Ap3m2 Bicd2 Tbc1d10b Mylpf Gimap4
Or4k77 Zc3h4 Ap3d1 Adgrl2 Ccdc12 Erc2 Rdm1 Fah Eif1b Chrna5 Eid1 Zdhhc17 Rbms1 Or4k36 Pcdhgc4 Zfp37 Ipo8 Zfp959 Nf2 Gabrb1 Nmd3 Supt6 Sdf2 Pfn2 Pbdc1
Abcd3 Lyst Plekhh3 Fhip2a Btbd16 Dyrk2 Lipm Gm7972 Htr1d Prpf3 Naxd Mgat5 Shc3 Zc3h18 Klhdc10 Pnn Tpgs1 Pdzrn4 Zfp1008 Tmed8 Samd15 Ybx1 Emsy Dedd2 Pak6
Nsd3 Mvd Mlkl Zfp729a Klf7 Rnf122 Rapgef5 Pa2g4 Rab3ip Zfp981 Ntm Srpk2 Adar Grcc10 Dmxl2 Mmp14 Paxip1 Tshz3 Ndfip1 Cpeb3 Ctsb Wdfy3 Immt Gns Ppp6r3
Bnip3l Usp47 Plekhg1 Tbc1d16 Ccdc40 Rangap1 Ecpas Pla2g2e Faf2 Chmp2b Cald1 Alk Sae1 Percc1 Zfp791 Tmem170 Synpr Zfp119b Calr4 Zfp664 Ccdc92 Homer1 Triap1 Gatc Abhd11
Gtpbp3 Six3 Ctdp1 Tspyl4 Ube2d2a Sez6l2 Gpn1 Coa3 Cntd1 Nars1 Dnah7b Flna Slc71a2 Rps20 D3Ertd751e Impdh2 Gm5141 Unc5a Tsga10 Rybp Prmt7 Ksr1 Armh3 Atp6v0a1 D930020B18Rik
Vamp4 Foxk2 Zscan21 Fcsk A2m Brip1 Impact Ppp6c Nptn Gtf2b Taldo1 Snrpd2 Qpctl Ascc2 Ctbp2 Ablim1 Zfp119a Gadd45gip1 Dennd5b Pitpnm2 Sos1 Lnpep Prcd F2rl2 Pdcd5
Dapk1 Tlr2 C2cd5 Eif3a Grk2 Creb3l2 Reep6 Pcsk4 Mettl17 Mast4 Larp4b Rpl15 Zfp600 Ccdc60 Clk1 Adgra2 Abraxas1 Avpi1 Saal1 Cyp4f13 Zfp516 Tpi1 Gsdma Ccdc30 Amt
Pcbd2 Mrtfb Apela Thra Ubash3b Rars2 Orc3 Ssr3 Rex2 Prc1 Rbbp5 Spcs1 Glt8d1 Pgpep1 Chaf1a Gng7 Gna13 Zfp729b Slc30a10 Agbl5 Rnf8 Slc38a9 Map1lc3a Arid5b Cmklr2
Epha7 Cux2 Prr14 Brd3os Tada2b Cfap184 Dus3l Slc25a22 Hnrnpa3 Drd3 Fgf12 Rpe Cp Iba57 Micos10 Ranbp9 Flrt3 Nup54 Zdbf2 Plec Eif1 Or4k41 Serp2 Stx6 Shf
Igf2 Pias1 Casp2 Itgb1 Copb2 Gabpb2 Mn1 Caml Syt2 Timm44 Bambi Ganab Meis1 Rbis Nudcd1 Eny2 Sik3 Pafah1b2 Creb3l1 Macroh2a2 Ank3 Snrpg Slc9a6 Scoc Mmadhc
Arpc5 Rpl22 Cenpt Ankrd10 Fer Msh2 Scfd2 Fkbp8 Wdr12 Carf Sphk2 Cep120 Rsph4a Rnf141 Zfta Prpf19 Hoxb4 Taar8a Cbs Mrpl22 Cdc45 Mpv17l2 Sdhaf2 Cpsf7 Rab11a
Bcl9 Dcc Ddx42 Ccdc47 Pcgf2 Ccdc28b Lrrc57 Haus2 Zbtb49 Lyar Mat2b Cspg5 Aldh1b1 Ovgp1 Srebf1 Rbfox3 Slc5a7 Pm20d1 Mpig6b Ly6g6c Zranb2 Mrps23 Kcna2 Sfi1 Slco5a1
Crhr2 Cpsf1 Neurod6 Kcnip4 Snx1 Hkdc1 Ndrg2 Slc1a3 Cep70 Zfp873 Eprs1 Gdpd5 Trpm1 Ddx56 Ino80e Hirip3 Zbtb10 Thoc7 Apbb1 Gramd1b Zfp558 Lrrc49 Hmg20b Tbata Insyn2b
Fbxl20 Anp32a Leng8 Polr3f Dzank1 Nphp1 Fezf2 Vkorc1l1 Umad1 Rpa3 Aff4 Otulin Fntb Rps24 Uncx Zfp606 Zfp386 Scg5 Rln1 Rlf Gcat Erlec1 Asb3 Yju2b Kcnk12
Commd1 Lrrtm3 Armc2 Xpnpep3 St13 Fbrs Msra Scn3b Ilf2 Lsr Fam187b Nipsnap3b Qpct Erc1 Wnt4 Cdt1 Opa3 Faxdc2 Cnot8 Hey1 Kmt5c Slc22a12 Rpl18a Uts2b Morf4l2
Acbd3 Tcaf3 Grk3 Kdm2b Acat2 Csf2 Ccar1 Riok2 Aplp2 Ip6k1 Tuba1a Slc39a10 Vcp Arb2a Adgrg4 Klhl40 Rfx3 Upf1 Zfp534 Arhgef2 Psen2 Nova1 Frmd8 Cdk19 Nr4a2
Nbn Ppp4r3b Prok2 Spink1 Rcc2 Slc35f5 Eif4b Tspoap1 Mindy2 Trim46 Krtcap2 Cox7a2 Mgrn1 Irx3 Mpp2 Dusp4 Kdm5c Nr2c1 Fam222b Kat7 Gtpbp2 H4c8 Tspan31 Pkia Cep250
Fbxo11 Avil Mrm3 Glod4 Foxa2 Kdm4c Hyi Cdo1 Suclg1 Kpna2 Smim12 Ddx39b Cpsf4l Tnfaip1 Ift20 Dnmbp Gatad2b Cmtr1 Dnajb5 Atp9a Grhl2 Zfp579 Rnf44 Ccdc9 Zfp667
Stk36 Rnf25 Cklf Cdc50c H2bc24 H2bc23 H2ac24 H2ac23 Patz1 Ubl3 Ralb Nwd2 H2-M10.1 Prrc2a Oxtr Zfp335 Glg1 Podxl2 Borcs6 Klhl1 Gpr180 Yars1 S100pbp Nufip1 Gpalpp1
Pdgfd Uchl1 Tsacc Cct3 Dlk1 B4galt5 Ryr2 Oser1 Crot Mre11a Ankrd49 Adam10 Nkain3 Chn2 Rmdn3 Nhlrc2 Dclre1a Utp11 Slc12a6 Cacnb1 Cox17 Hmgb2 Or8i2 Bcl2l1 Thap11
Zfp628 Sprtn Exoc8 Bbs5 Prmt8 Vax1 Fcf1 Arel1 Josd2 Rbm25 Atxn7l1 Kcnk5 Arid2 Upf3a Jam2 Trmt1 Pi4k2a Mief2 Flii Hexa Phf20 Wnt11 Ddhd2 Tomm40 Tns3
Cmtm8 Ppil2 Nalf1 Pnpla6 Cacng2 Atad2 Smad5 Ccng2 Mtx3 Steep1 Tnik Serpini1 Pdcd10 Dlgap1 Bax Jade1 Cwc25 Gad2 Tnfaip6 Shpk Ctns Myh9 Fads1 Setdb2 Gm45935
Cdc73 Cab39l Dnm1l Rab30 Igsf10 Tmem134 Ebf1 Aip Rbl1 Tubb2b Zfp985 Srgap3 Dnajb6 Pabir1 Lrrc10b Tamm41 Snx31 Defb30 Jmjd8 Borcs5 Pgghg Gtpbp8 Mtcl3 Apbb2 Zeb1
Hars2 Hars1 Gopc Zdhhc16 Exosc1 Lmnb2 Kdm3a Nptx1 Tspan13 Scrn3 Cirsr Hpcal4 Sp1 Gm9805 Gal3st1 Lypd8l Irf1 Ppm1l Rad54b Kank2 Ermp1 Clpx Nkx1-1 Arhgap12 Cnr1
Tceal1 Sntb2 Atp2a2 Gnal Cadps Tysnd1 St6gal1 Sp110 Anks3 Dnaaf8 Mkrn3 Or5ak24 Cenatac Mtmr9 Haus4 Trim69 Esrra Slc6a9 Dact1 Garnl3 Ciao2b Ston1 Polr1has Polr1h Osbpl7
Zfp428 Rap1gap Eif3h Dok6 Glce Bub3 Yjefn3 Msh5 Itgb1bp1 Cpsf3 Selenoh Ssr2 Rab28 Dnajc6 Rbm48 Pex1 Iah1 Stxbp5l Tle4 Pds5b Zfp644 Ercc2 2310022B05Rik Vwc2l Nfatc2ip
